Relations of Homo sapiens GZMB in curated interaction databases, through Pathway Commons

GZMB interacts with BID (BioGRID/HPRD) [PMID 9727491, 17283187]; CASP3 (BioGRID/HPRD) [PMID 9233763, 17008916, 17283187]; CASP7 (BIND/BioGRID/HPRD) [PMID 8631895, 15650747, 17283187]; CASP8 (BioGRID) [PMID 17283187]; CASP9 (HPRD) [PMID 8900201]; CD2AP (BioGRID) [PMID 17283187]; CHRM3 (HPRD) [PMID 11665980]; DFFA (BioGRID/HPRD) [PMID 11406587, 17283187]; EEA1 (IntAct) [PMID 21685908]; ELANE (IntAct) [PMID 9404514]; FN1 (IntAct) [PMID 23228447]; GRIA3 (HPRD) [PMID 11160179]; HSPA4 (BioGRID) [PMID 12874291]; IGF2R (HPRD) [PMID 11081635]; LMNA (BioGRID) [PMID 11331782]; LMNB1 (HPRD) [PMID 11331782]; PARP1 (HPRD) [PMID 9586635]; PRF1 (IntAct/HPRD) [PMID 8770355, 11911826]; PRKDC (BioGRID/HPRD) [PMID 8760815, 9586635]; PTGES3 (BioGRID) [PMID 17283187]; PTK2 (HPRD) [PMID 9642276]; RAB27A (HPRD) [PMID 11266473]; SERPINB9 (BioGRID/HPRD) [PMID 8910377]; SRGN (IntAct/BioGRID/HPRD) [PMID 10228010, 11911826, 12388539]; TUBA1A (BioGRID) [PMID 17283187].
GZMB interacts with UBE4A (BioGRID/HPRD) [PMID 11802788]; UBE4B (HPRD) [PMID 11802788]; XRCC4 (HPRD) [PMID 12218164]; XRCC5 (BioGRID) [PMID 8760815]; XRCC6 (BioGRID) [PMID 8760815].